# purine nucleotide biosynthetic process

Organism: Homo sapiens
Source: Harmonizome dataset GO Biological Process Annotations 2025
Set type: biological process
Association: gene-biological process associations from curated gene annotations
Measurement: association by literature curation

The chemical reactions and pathways resulting in the formation of a purine nucleotide, a compound consisting of nucleoside (a purine base linked to a deoxyribose or ribose sugar) esterified with a phosphate group at either the 3' or 5'-hydroxyl group of the sugar. (Gene Ontology, GO_0006164)

Genes (21):
ADA, ADSL, COASY, GART, HAAO, HPRT1, KYNU, MTHFD1, NADK, NADSYN1, NAMPT, NMNAT1, NMNAT2, NMNAT3, PFAS, PRPS1L1, PRPS2, PRPSAP1, PRPSAP2, QPRT, SLC4A7

Link: http://amigo.geneontology.org/amigo/term/GO:0006164
